Organism: Homo sapiens
Source: GTRD 20.06 (part 7 of 8)
Method: at least one ChIP-seq meta-cluster of the factor in the promoter, -1000 to +100 bp from the transcription start site

Bound genes, continued:
INAVA, AL359878.1, Z99572.1, TBC1D16, RN7SL172P, CCT5, KLKP1, SLC5A3, ENSG00000228917, PTCD3, DNASE1L3, ENSG00000250666, SLC35D2, H1-0, AL357127.1, LRRC27, CDS1, LAMC3, BZW1, PGRMC2, ENSG00000242759, ARPIN, CEP112, TEX264, SMLR1,
HOOK2, PPP1R13B, ESR2, NDUFS6, ELOB, ENSG00000206549, P2RY8, RAB12, AC008825.1, TRAV10, AC012615.5, AC004908.2, DNAJC2, ENSG00000255254, AMN1, ITPRID1, TMEM14B, SLC27A1, GLE1, VIM-AS1, IFT70A, ZNF318, ENSG00000256594, SPACA5, HELZ2,
NINJ2-AS1, VPS26BP1, GCC2-AS1, ENSG00000241690, MIR4531, WHSC1L2P, AGBL3, RNA5SP96, ZNF354B, NIBAN1, LRRC41, IFTAP, ZNF431, UFSP1, NAGLU, TRIM56, MRPL30, SLAMF6, RPS16P1, ICAM2, ENSG00000247570, LOC107986951, MTRF1L, ZNF90, AC105137.2,
CPQ, ZNFX1, TMBIM6, AC087392.5, ICAM1, ENSG00000257718, WASL, ENSG00000280160, CHP1, LTO1P1, CA5A, PMS2, KCNK6, PHLDB2, LEF1-AS1, MEMO1, S100A9, AC087289.5, LINC02168, PCNX1, UROS, CRYZL2P-SEC16B, EGLN3, SLC39A10, DEPDC5,
ZNF346, HRCT1, UMODL1, MPV17L, ARF1, RNU6-288P, ATXN2-AS, TERF2, TTI2, TMCC3, P2RY2, ENSG00000225510, LINC01609, TAX1BP1, DDX53, BSDC1, ENSG00000259522, ST8SIA6-AS1, PLAGL2, DARS1, BRD8, PCDHGB3, SDHAP4, DYRK3, VEGFC,
TATDN2, SERPINB4, PSD4, ENSG00000280649, IDNK, DLGAP3, NAA16, RNA5SP155, HMCN2, SLC25A14, MDM2, ZNF550, MOGS, CAPZA2, RPN2, DNASE1L1, COA1, DDX52, DOCK8, ENSG00000280166, ENSG00000260537, ADAM11, SKA2, ZNF652, MRPL42P6,
ENSG00000253047, ENSG00000262587, SLC16A11, ATP5PB, MIR633, NAPG, BICD1, KLHDC1, SALL1, TCEAL1, RELL1, AC020656.1, TTC28, CD83, ZBTB49, LOC100505942, ENSG00000256591, NR2F2, SYAP1, ENSG00000258168, LOC642474, LOC102723701, APBA1, IGHVII-60-1, ZNF367,
RNU7-181P, ENSG00000283224, SH3TC2-DT, LRP12, SAMD14, ALKBH5, PFN2, AC008676.1, ABCD2, NAA80, CHRM3-AS2, NF2, STK32A, ENSG00000223546, IFT27, HOXA5, LINC02550, ENSG00000254308, EGR1, ORM1, ENSG00000228265, PLP2, YY1AP1, ZNHIT3, UQCC1,
REDIC1, HSPA12A, TFEB, PPP1R3B, MOGAT3, FADS1, LRIG2, EXOC3L1, ENSG00000263237, ZNF439, BOLA3, PITPNA-AS1, RNU4ATAC, ENPP1, AL158835.2, SOX13, ADGRF4, SMIM13, DERL3, AC011445.2, ENSG00000271495, ENSG00000233410, ENSG00000269145, PAQR7, KIRREL2,
FNIP1, GARIN5A, FILIP1L, ME2, PDIK1L, ZC3H12A, APCDD1L-DT, DEFA7P, RPS28, TPST2, SNAP47, ARHGEF16, ENSG00000262583, CHEK2P2, PRNT, ZNF43, ICOS, AC017104.1, TELO2, HECW1, LRCH3, FUNDC1, MSI1, COPB1, NET1,
NDUFB6, PTRHD1, GPR37L1, MCM3AP, GVINP1, ZNF141, PLPP1, TEN1, ENSG00000233483, NALT1, FASTK, RPS15AP1, AP000692.2, MIA2, OAZ3, MUC5B, AL008718.2, RAB3IP, MCAT, TTC34, ENSG00000239944, HOMER1, KLHDC7A, ENSG00000277782, PDPR,
AC017100.1, TBC1D30, NHERF1, RERE, IAH1, ELOVL1, ENSG00000231991, TIMM23, PHPT1, FAM124B, RAD51-AS1, ENSG00000254713, CLPB, ARMC12, CZIB-DT, ACVR2A, LMO3, CEP72, CNBD2, STRA6, GNL2, HOXC13-AS, DVL2, SNX2, AL121672.1,
CWC15, C1QL4, AC009812.1, SMPD1, ENSG00000259239, EVA1A, ADAM21P1, MSL3, BOP1, HPS5, TIMM10B, ERGIC3, ENSG00000232903, LOC101927896, ENSG00000268186, CRLF2, LRRC36, ENSG00000271538, RNVU1-3, JUNB, ENSG00000281311, AC015726.2, CAPN2, TMEM168, LARS2,
CNOT6L, ENSG00000272752, ENSG00000276609, LOC124900414, HSPB9, GLCCI1, MEGF10, MFHAS1, DRC2, PPM1J, ELOA-AS1, H6PD, MAP2K3, LOC101927572, HAR1B, CLK3, GINS3, CDK3, PNN-AS1, NDUFV2-AS1, ENSG00000258995, TMEM63B, LCP1, ENSG00000272384, NUP160,
CD247, CPN1, SF3A3, TERT, MID1IP1, NDFIP2, PRIM2, PTBP1, CIMIP5, SYNGR3, SMG7-AS1, PSMA8, ENSG00000224886, PLEKHH2, SCMH1, CALR, CSTF2, BAIAP2L2, ANLN, CTC1, RAB44, RBM12, QTRT1, AL445471.2, ATP8B3,
MIR6720, MRPS30, TMEM132B, AF213884.3, RNA5SP18, EPS8L3, SH2B3, PRDX3, LINC02947, LOC105371083, FTH1P6, ULBP2, AC080129.1, SUFU, MIR429, ZNF670-ZNF695, AC007029.1, MAPK1IP1L, AL162412.1, LOC105370921, ENSG00000241661, GATA6-AS1, ENSG00000261220, ANAPC15, NDUFA5,
RPS16, NME4, OLFM1, ILDR2, PIWIL4, PROX1, POU6F1, HSPA13, ENSG00000273270, FAM184A, ELOF1, GALNT8, HAUS5-DT, TMC4, PIMREG, DHRS4, HYKK, AC124861.1, GPN1, NMNAT1, CALD1, PAPOLG, MRPL10, ENSG00000227038, ENSG00000255513,
GTF3C2, RAB6B, ACTR1A, SDC3, LTK, CFAP221, C5orf22, CHRNA2, AL390294.1, AC119396.1, TNFRSF13C, PC, SESN3, ENSG00000273784, KCND1, PRR14, HIRIP3, RPL21P126, FAM66C, CPSF1P2, ENSG00000163602, SCAT8, CLDN1, ENSG00000219375, MAHAC,
TUBA3FP, GBGT1, RUVBL1, OSM, AC131212.1, ESS2, H2AC17, ENSG00000236030, AC098614.1, RPL13P5, ENSG00000243832, TUBA1C, METAP1D, SOS2, AC004233.1, ENSG00000227118, LEO1, GIPC3, RPL37, SUMO2, CD3E, ENSG00000257303, KANK2, AC002551.1, ZNF267,
ENSG00000133961, ADAM8, BASP1, ENSG00000230710, KALRN, LOXHD1, PCBP2, KCNQ2, AL160313.1, ENSG00000272645, ENSG00000253213, ARHGAP25, ZNF185, ENSG00000258930, NFATC2, ENSG00000263096, MIR4790, AP002008.1, KCNQ1OT1, OAS1, AC007663.3, BCAS3, ELAVL2, ARFGAP1, MIR6776,
ENSG00000267239, EFNA5, ENSG00000269546, ENSG00000237945, AC010205.1, JPH3, ENSG00000263293, ENSG00000280157, ENSG00000267699, SDF2, TCEA2, ALDOA, AC011495.3, ENSG00000206828, AL355497.2, LOC101926948, CDH1, GNG12-AS1, AC134312.1, ENSG00000282278, CIZ1, ENSG00000283299, CFAP46, ARHGEF33, TMEM260,
POLE3, SMG5, TMEM131L, BTG2-DT, TRDD3, C6orf89, RN7SKP127, AC103952.1, EID1, ENSG00000261439, TRAP1, UTP25, ENSG00000256825, POLR1H, NVL, ZNF414, ENSG00000279725, C11orf71, FRMD6, BRIP1, SLC39A1, LBHD1, RN7SL173P, TNS2, HSDL1,
DCUN1D1, ATP1B1, ADA, ENSG00000234177, MSC, LINC02273, SLC25A13, PPCS, CAB39L, SF3B2, SUPT4H1, DDIT3, ACAD11, FKTN, TP53RK, C16orf95-DT, GALNT6, UQCC3, CATSPER1, TP53TG5, MIOX, CYP19A1, ZNF503, RNLS, FGF7,
BICRA-AS2, ENSG00000199730, AC093484.2, ZNF273, HOXC5, BRCC3, C19orf47, SELENOT, SARS2, DHCR7, DNAJB12, CCL20, ZNF511, PHF12, IPPK, SNTB1, MYD88, TNS3, AL355112.1, SPN, ENSG00000256514, SLC16A6, ENSG00000238045, MARVELD1, ENSG00000228404,
RNF207, HNRNPR, ENSG00000237301, DDX4, ARPC5L, PHGDH, POLG2, ZNF69, IGFBP7, TMEM238, ART5, RNF170, PDHA2, HERPUD2-AS1, GRHL2, RNF24, OOEP-AS1, DBT, DENND5A, TUSC3, SMIM22, FAM241A, BLTP3B, LINC00689, TTC16,
UAP1L1, EBP, ENSG00000269019, E2F2, NDNF, AL136141.1, CTHRC1, HYI-AS1, LIAS, EPHX2, LINC02193, LRATD2, RBM8A, IVD, RNU6-148P, PODXL2, LOC101927708, ENSG00000266904, AL161938.1, CDC42BPA, RNF2, ARID3C, MUC6, CCND2, ARSD,
LOC124907890, SLC16A7, RRM2, DYNLT4, AP5B1, PPM1B, IBTK, ENSG00000180189, KCTD10, RFTN1, TLE4, AL161669.1, NEK6, ENSG00000225505, ZNF568, ENSG00000266973, RECK, NDUFA9, PTP4A3, PHKA2, ENSG00000280152, SPC25, AL355001.2, AC092117.1, EHBP1L1,
SIM2, MIR548U, ENSG00000258445, LEKR1, PTPA, PCLAF, PKNOX2, SUV39H1, TIPRL, AL807757.2, SATB1, FAM3D, FAM219A, E2F6, KLF6, SLAMF1, NSUN5, ELP2, CEP20, SH3BP5, OXSR1, CHRAC1, ENSG00000253290, ALG10, NDUFA6-DT,
AL591167.1, STRN4, PUS7L, ANO3, IRF2, TMX3, PDGFC, ZNF354A, MYBPC1, TENT5C-DT, GGACT, FBXL19-AS1, RPL21P42, RAB23, LARP4B, GPR160, SPPL3, CDKN2C, ATP5PO, FAM13B, PSMB4, CPLX2, RNF4, ADA2, MOSMO,
LNP1, AP1B1, TAP2, LOC105376892, DLEU2, GAB1, FAM135B, LAMB1, CEP104, ATP8B1, ANAPC11, ZNF248, CCDC144NL, ZNF334, TRO, ENSG00000271002, XKR4-AS1, LMO7-AS1, HSPA1B, NOCT, LINC02882, TM9SF3, ZNF623, AC084125.3, RMDN1,
AC019131.1, TUBGCP3, ENSG00000231703, NHLRC1, ENSG00000252296, IPMK, AL449423.1, ENSG00000235237, TMIGD3, C6orf141, MYPOP, C10orf95-AS1, ZNF438, MIR4505, ENSG00000219891, CPT2, RALGDS, TRABD, SNORD51, MIR3680-1, ECI2-DT, AL590787.1, TCFL5, ERBB3, THAP7-AS1,
TLNRD1, ZEB1-AS1, GPR18, BRK1, ERICH1, TTLL5, DKK2, PIN4, TNIK, ENSG00000226747, LIN28B-AS1, ALG6, ZNF875, NR2C2, INKA2, ZNF614, ARL4C, SNORD60, ENSG00000230626, AL139130.1, EXO1, MTIF3, RELN, RN7SKP134, DPPA2P1,
AL024474.2, SMARCB1, BAG5, YTHDF1, AL110115.2, ANKRD40CL, CISTR, PUM1, PFKP, ZNF704, METTL1, ENSG00000183929, AC090360.1, C8A, ENSG00000239941, SLC46A1, TOP3A, LINC02470, NUDT9, SFN, OR10K1, LOC124900217, EME1, ZPBP, TMEM169,
LOC100132857, CBR4, UBE3A, WIPI1, C15orf62, ZNF829, NBDY, RPS2P36, CRABP2, HSD17B6, AK6, BAZ2B-AS1, AP002478.2, MRPS35, TRIAP1, ATF6B, RGL2, GCAWKR, CD48, SPSB3, GRK2, LINC01549, AC012306.2, ANKRD20A11P, GRIN3B,
ARHGEF25, MAP2K6, SLC9B1, GPR132, ERI2, NOP14, COA5, EIF4H, PLXDC2, DNAJC9, ENSG00000240180, NUP35, ETNK1-DT, MYL3, RBMS3-AS3, B4GALT1, ENSG00000255585, PRSS22, RNA5SP19, ORC2, SH3KBP1, ENSG00000278909, EPS15-AS1, GNAT2, SS18,
MIR1915, MAP7D2, ENSG00000257155, HDAC4-AS1, ENSG00000237854, RTBDN, LINC03099, ENSG00000213486, NHEJ1, CDHR3, LOC105371734, RBBP4, ENSG00000224157, NQO1, YPEL5, COP1P1, SMPD4, ENSG00000261348, ENSG00000236216, NARF, LINC02915, ENSG00000255642, GNL3L, ENSG00000251516, BICRAL,
ENSG00000235988, PLCG1, SLC25A51, GHET1, BPHL, MEAK7, TMEM266-AS1, ZFP36L2, NPNT, CBX4, ASB1, UCK1, MAP1S, SEPHS1, SNORD26, MYO3B-AS1, AURKA, CFI, MIPEPP3, SLC35D3, ZNF34, ADAMTSL3, CLN8, MORF4L1, PDXDC2P,
INSIG1, MCM7, EVI2B, NIPBL, PIGP, NIPSNAP2, TAFA5, AC020978.4, AC008734.2, PISD, WBP2, C2orf78, MAGEB16, APOL1, CEP76, ZYX, ENSG00000255050, METTL18, ENSG00000272524, ENSG00000279066, LINC01843, AL356017.1, ARRDC3, FOXD3-AS1, ACYP1,
FGFRL1, AL355490.2, NUAK1, DDIT4, DUS4L, CPB2-AS1, CBARP, TMPO, H2AX, HMGN3, CFAP119, PSMD2, ENSG00000228242, CDKN1C, STX7, TSSK6, CCDC159, UGDH-AS1, ENSG00000223559, TMEM145, MORN3, ENSG00000256861, ROBO3, HLA-DMA, ENSG00000213355,
TCAIM, MRPL58, RNVU1-7, ENSG00000272259, AC010300.1, COQ3, Z99916.1, COX10, TRAF3IP2-AS1, ACTMAP, LOC101928965, RIT1, PHB1, IL2RG, AC011498.1, CALCOCO2, PON2, FHOD3, CECR2, ERCC4, ABCA1, STAT4, MTF1, ENSG00000225173, RNU2-37P,
AC023300.1, CSNK1G1, ENSG00000259066, CHERP, AC078929.1, EIF4E, GOSR2, AC006115.1, FYCO1, CUX1, DLD, ZNF816-ZNF321P, DUSP6, PTP4A1, ENSG00000237797, AC007881.3, ENSG00000224311, VLDLR, FALEC, RAB15, EXOSC2, DNMBP, ENSG00000227540, VENTXP2, MRPS27,
WEE2-AS1, AGGF1, ENSG00000261459, ACRBP, IL33R, TRBC2, TRAPPC13, KCNS2, LINC00460, PCYT1A, ALKBH6, TXNRD2, PPP1R18, UNC5A, GPR157, NFKBIL1, DNAJB2, PLXDC1, MAP3K14, ENSG00000279086, CNIH4, ZNF583, CCDC144A, FOCAD-AS1, CC2D1B,
OVGP1, MIR4425, NUCLEOLIN, GALNT10, LAMTOR5, METTL23, GP1BB, SULT2A1, MIXL1, AC112176.1, USP35, NUFIP1, ENSG00000261130, PGAM5, PTPN7, ZNF114, EN1, INTS11, MIR7150, CREB3L1, EXOG, CRYL1, NUTM2B-AS1, MAP2K4, TRMT44,
DYRK1A, SH3RF2, PHRF1, PRMT9, ATG4A, ITPK1, CPPED1, ANKRD42-DT, DMRT3, ENSG00000228791, RAP1A, GCN1, BCAR1, IL1RAPL2, AC006213.2, LINC00240, LGALS1, MIPEP, ENSG00000167807, SAMD11, TBC1D10B, AC025259.1, LOC124900399, ENSG00000225675, RNF39,
VPS11, RAB5IF, AC131235.3, AC005288.1, MROCKI, ENSG00000234494, TMEM186, CDKL1, CT45A10, COL18A1-AS2, TMCO1, AC145207.7, ZCCHC24, HASPIN, TBC1D1, B4GALNT3, AEN, RPL10A, TCL1A, ENSG00000145979, BCAT1, AP005137.2, DDX21, MSRB3, XIST,
SLC26A2, NARS2, CROT, SRCAP, STXBP1, ENSG00000280143, PHF6, CST8, CLDN19, EDC4, ZNF398, HOXB6, TMEM86A, FRRS1L, YPEL3-DT, LINC02872, IRAG1-AS1, ENSG00000139323, ENSG00000226435, PLAC8, ENSG00000249264, OARD1, ARHGAP1, ENSG00000258038, APOA2,
TAT-AS1, ZNF536, RAD51B, LZTFL1, ZNF75A, PBDC1, RTL8C, ADAMTS7P4, PLA2G12A, TEKT4P2, POM121, SYNRG, ENSG00000249271, KNSTRN, DENND10, ENSG00000227358, NFATC4, MAGEC2, HEY2-AS1, ESRRB, MANSC1, NEK11, MARK2, IGHV3-64D, ENSG00000198788,
ENSG00000258689, MIR6081, SNAP25-AS1, ENSG00000235308, AC120114.2, RYR3, ZNF528-AS1, DNAAF10, LTB, TRIM6, UGDH, STK11, SECISBP2L, MAP4K4, SUN3, LINC01139, ZNF655, USP53, CSHL1, SRSF2, BSN-DT, FAHD1, ZSWIM9, ENSG00000234832, ENSG00000237352,
SLCO5A1, ACTG1, ZNF92, LINC01506, ENSG00000258285, AC118754.2, ENSG00000280426, TMEM184B, RNF10, BATF2, LIMS1-AS1, AC019193.2, CLCN2, AC144450.1, YBEY, ENSG00000223401, SELENOW, ENSG00000271536, SGK1, CEP170B, ZNF552, VILL, NOC4L, PDF, ENSG00000260714,
ENSG00000250156, AC011450.1, SLC51B, TXNL4B, CCDC73, RNU6-1236P, ENSG00000233868, TEX14BP, AL139120.1, STIM2, RAD23A, MIR1538, ENSG00000254553, HLA-DRB6, PRPF4, FREM3, AL157392.3, PHYH, VPS37B, PRTFDC1, LINC00933, H2AC21, SIAH1, CEP170, RNU6-728P,
TSR3, CPEB1-AS1, ENSG00000236790, KYAT3, AC005779.2, ENSG00000258179, GPS1, CFAP68, ENSG00000259784, MIR193A, MAD2L2, HAUS3, HERC5, MIR5708, PCDHAC2, SLC7A11, HCG27, CBLL1-AS1, NDUFA8, CEACAM21, SYT6, ZNF682, ENSG00000240050, TWSG1-DT, ENSG00000218617,
MIR599, PRDX6, MAD2L1, GAREM2, INSR, RTKN, ENSG00000254314, LOH12CR2, CFAP157, FAM53A, AC025437.4, AKAP2, ACADVL, PHF11, AL133467.2, ENSG00000126861, SFT2D3, RALB, CCDC86, HNRNPUL1, NPRL2, THBS4-AS1, BMP7, RHBDD2, TEFM,
C1orf216, NOX4, MFGE8, AC078850.2, SLC25A15, CSAD, ENSG00000219529, LOC124904642, RNU4-17P, EOLA1, ENSG00000257878, TSPAN19, TMEM121, ARHGAP15, TMED8, EXT1, PCSK9, NCKIPSD, MIR4727, RUMY2, LINC01070, ZFYVE16, RNA5SP40, NRXN1-DT, CAPZA1,
IDH1, UBE3D, ADGRL3, ENTREP3, SYT3, CYP4F36P, AC004895.1, FAHD2A, MROH7, EIF5B, DACT3, RAB35-AS1, LINC01029, RIC1, CFL1P1, KANK1, MAB21L4, TRAPPC1, FAM174A-DT, SPATA12, NGFR, ENSG00000237494, AC092941.2, TK1, ZNF345,
IMPACT, ENSG00000275613, ZNF230, IFT54, AC015911.2, TLE2, ENSG00000281656, ITGA5, AL035427.1, PPM1F, KCNAB1, OBI1, NPPA-AS1, PDE4DIP, SLC49A4, NEDD1, ENSG00000275381, MIR3196, ENSG00000229947, CHORDC1, CDKN1A, SLC9A6, ADCY9, RESP18, ZCCHC7,
PAWR, LINC01635, CHD1L, CTDNEP1, RNF32-DT, ENSG00000258462, ENSG00000167774, CDK2AP1, LOC124904631, LINC02434, PCBP3, AC009630.2, LPCAT4, ENSG00000255463, IGHVIII-13-1, NT5C, CERS5, ZNF649, ZNF845, RNU6-1105P, AC069213.1, ALB, ENSG00000260498, CCDC85C, ENSG00000272916,
CRPPA, GATA2, AC027796.1, ERICH5, RHEBL1, RNU2-32P, AC026780.2, INTS8, TXNRD1, UBE2N, ENSG00000283627, AC233992.1, RNF224, VPS54, RFX1, ENSG00000228450, AC134043.2, MFSD11, PIK3R1, ARRDC1, ENSG00000272277, HLA-DRB1, ESD, DISP2, LSM14A,
CCDC92B, ARMH1, BRAT1, AC120498.9, BSG, CEP57L1, ROBO1, PITX2, CPSF3, KCNH6, USP44, WNT11, LOC101927468, NXN, SLC67A2, NTSR1, ENSG00000283494, RNU6-745P, CISD1, RAB5A, ENSG00000228065, DSCAM-AS1, TRBV7-6, LMO7, ATG9A,
TMEM44, ENSG00000278454, KRT80, DGAT2, DCTN3, RAB17, TSTD2, UNC5B-AS1, SCARF1, ECSIT, POLD4, ATP5F1E, AC138028.4, NIN, AOC4P, ASIC4, EXOSC4, SCP2, PEX11A, AIF1, CBLB, AC100778.3, TMOD2, AC068389.2, IGSF9B,
EIF5A2, ENSG00000280053, MYO6, ENSG00000259609, AC025287.2, MOCOS, AKR1A1, LOC124905119, UBR2, MIR4733, IL20, ENSG00000225098, HNRNPUL2, DPH5-DT, PCGF3-AS2, LIPT1, TOX4, MIR759, IQCK, USP51, ZDHHC4, AC009087.1, COLGALT2, SPRY1, DMRT1,
ENSG00000235371, LOC124904116, MLKL, PRPSAP1, ENSG00000254791, TAF5, TIMM17A, ALS2, TRIO, KATNB1, Telomerase-vert, SCAI, SIGLEC6, AC084781.2, ZNF286A, ITFG2-AS1, NOSIP, CGGBP1, GVQW3, PRTG, TRAF4, TGFBR3, ITGA4, ENSG00000238021, ASB13,
ENSG00000262481, VAT1, PRC1, CHCHD6, SNAP25, CARD10, ARHGEF37, COA6, SSPOP, SMUG1, GGCTP1, LGALS8, AC022916.1, RBFOX2, SPPL2B, VIPR2, ENSG00000260219, BTBD19, RNVU1-18, ENSG00000234350, RXFP3, LOC105377366, LOC124900193, AC099524.1, PGD,
ACAD8, MT-TI, TUG1, ENSG00000272523, CFAP418, METTL6, ENSG00000230457, ENSG00000214900, TMEM263, OGDH, TMEM18-DT, GIMAP1, ENSG00000224614, ATP5MG, EPHA3, HGFAC, CATSPER4, CFAP95, MOGAT2, EPHB3, POMGNT1, CNIH3-AS2, FAM86KP, LIMS1, KDM5C,
ENSG00000182257, KLC2, LOC105371773, PFN4, AC087388.1, PDGFA-DT, MIR5700, WDR83, LOC101929021, NSUN5P1, SACK1E, NOL6, MEGF8, VAPA, CSAG4, TAGAP, PLAC9P1, CFAP90, ENSG00000169084, FOXB1, H2BC14, PLEC, NOA1, CTCF, SEMA3F,
RASA1, LINC00964, PHKG2, FAM185A, RGS3, RAB3IP-DT, HNRNPK, RIOX1, ABCA2, GRASLND, AF129408.1, SOX9-AS1, ANKRD17, LINC02281, PSMD4, TCF7L2, TRAV29DV5, JRK, WASH3P, H3C11, EMSY, IFT74-AS1, RPA2, ZNF407-AS1, C10orf88B,
RNA5SP237, FO704657.1, H2BC26, ENSG00000213790, DNA2, ENSG00000268849, RNF167, ENSG00000246627, SOS1, GABRA5, AL451137.2, ENSG00000259641, LHPP, BORA, MIR567, CNNM1, MT-ATP8, DRD3, MIR4268, NXPH1, AFDN, CLCC1, ENSG00000274024, AP001922.6, NAP1L4,
WDR74, DNLZ, AL450267.1, CCDC8, CEMP1, LOC100652967, CTSD, ACTN1, PRR12, AIFM3, TRMT61B, CISH, AC009126.1, P2RY10, LOC105375924, LINC01115, C9orf40, MUC3A, SLC4A2, MIR4783, THBD, TSHZ2, H1-4, CRPP1, SMAD6,
SLC25A21, EGR4, KIF23-AS1, AP000350.5, HACL1, REEP3, RAB3C, HOXC10, SLC25A27, ACTB, PPP2R2A, LINC00327, CARMIL2, PAXIP1, DELEC1, MIR4787, METTL2B, SLC2A4RG, VTI1B, G2E3-AS1, DRG2, ENSG00000249773, BX005266.1, TRAV13-1, PPP4R4,
LYPLA2, MT-ATP6, RGS12, ENSG00000282840, AC011374.1, POLR2M, RPS2P31, ENSG00000223635, CHD7, FOSB, ENSG00000258636, ENSG00000259238, CPS1, ARHGEF7-AS2, VPS13A-AS1, RNU7-160P, ENSG00000242147, ENSG00000204060, HINT1, RP2, GCNT2P1, TMX1, MKLN1-AS, PNPLA7, TBC1D23,
AGFG2, ENSG00000255292, EXT2, SNRPC, SLC14A2, GRID2, SLF1, KDM3A, FLT1, ENSG00000279114, ROM1, STPG3-AS1, KLHDC3, LINC02749, RALGPS1, RLIMP2, SCAMP3, MIR7-3, U62631.1, ZER1, MTERF2, ENSG00000229276, TNRC6C, AC005519.1, MRPL18,
TMEM62, AC027045.2, RNU1-6P, MND1, ENSG00000283635, BRWD1, BATF, SF3A2, FSD1, ZNF8, CIDEA, ITGB3, PPP1R37, CYP4A11, ENSG00000176933, ENSG00000259595, ENSG00000239911, NTHL1, HOXC13, AC011726.3, SCG2, TWF2-DT, AC064801.1, ZNF837, MAP2K7,
LAMTOR5-AS1, ERLEC1, PPM1K, USP12, PABPC1L, ENSG00000258793, ZNF774, ELL, FAM204A, POU3F1, DEDD2, SEH1L, TMEM218, SMG1P3, MRPL20, PIK3R4, NYAP2, DNAJC4, GYPB, ENSG00000255518, SLC7A6, MIATNB, RNU1-38P, ENSG00000258384, NRIP1,
ENSG00000250760, TAGAP-AS1, SKIC2, MAP4K2, FBN1-DT, UBIAD1, GORASP2, HDGFL2, TRAV36DV7, NCBP2L, FPGT, AL513523.3, MUL1, AC007637.1, MTHFR, B3GNT8, WBP11, TRIM33, OSBP, HLA-DRA, TLK2, HAPLN3, SLC29A3, CCNJL, SPATA6,
MIA2-AS1, SLC25A12, CCDC93, TSSK3, SPATS2, SIAE, GOLGA7B, ANKRD13D, ENSG00000273084, ERAP1, DYDC1, CD109, CUL4B, GLS2, WDR7, EML1, NCAM1-AS2, C5orf15, LINC01132, RN7SL832P, RGP1, NQO1-DT, F2R, PPFIA1, DNAH2,
MAGEB17, CAMK4, SIGLEC15, ENSG00000259747, TPTE2-AS1, BRD9, ENSG00000237276, MIR199B, DAB2IP, LRRC37A3, KLF15, ARFRP1, FXR1, DNAAF9, KLHL7, HSPH1, MYHAS, HOXA11-AS, MESP1, TMEM170A, ACSM3, FBXO44, ENSG00000234192, MBD6, RIPPLY3,
SAMHD1, LIG4, UBL4A, SRPK3, IGHVIII-26-1, HR, LIPE, KLHL32, AL031848.1, LAP3, MT-TQ, TACC2, YIF1B, AC006238.1, ADGRF3, SMARCD3, RASGRP4, RPP25L, EVC2, LCLAT1, EIF3I, ZNF121, UBL7-DT, RSPH1, CLOCK,
DUSP18, ZNF233, TMEM167B, ZNF497, SNTG2, LINC01234, SERHL2, ENSG00000258531, PLEKHG1, ILF2, MAP3K2-DT, SBNO1-AS1, ZNHIT6, SMIM20, ENSG00000283142, ENSG00000227765, BLVRA, DRC10, KIAA0040, MRPS31, SNURF, PIGF, ENSG00000145075, MIR186, LCN15,
ABCD3, LINC02950, ENSG00000279852, NRDE2, KIAA2013, ERCC6L2, ZNF559-ZNF177, BTD, PCDHGB7, AGPAT1, ENSG00000213153, CLIP1, DYRK3-AS1, TNF, CTNNBL1, PGRMC1, ALMS1, LINC00656, EME2, SRC, CDC5L, SYNGR2, ALDH1L1, CATSPERD, MREG,
PLSCR3, IGSF23, TXNIP, EFCAB10, AP001267.2, GGT1, IPCEF1, ZBTB10, ALPL, AD000671.3, TMEM53, GPR65, NBPF19, SEMA3A, GATB, ENSG00000279368, ENSG00000174403, RPL6, ACAP1, ZNF510, PCNX4, RPL12, MIRLET7I, RNASET2, FAM120A,
SLCO4A1, COA3, AC127024.2, LETM2, CFAP70, SRFBP1, GATA3-AS1, ENSG00000260622, ENSG00000272677, TGM2, MAP2K4P1, FJX1, ZFP62, ZNF580, IFIH1, MYO15B, ENSG00000198923, MIER2, AC013451.2, PGLS, BMI1, CHRM3, ZGRF1, THAP1, ERC1,
SLC25A33, AP001880.2, PLBD2, C16orf46-AS1, EIF4G3, YAE1, ENSG00000267658, CDRT15P3, MFAP2, RNA5SP490, COQ10B, CFAP95-DT, VDAC1, RFXAP, AL807752.5, ENSG00000214546, HSPA4L, MLPH, RMP64, LOC105369187, PSMD8, RPL34, GSN-AS1, PAX8-AS1, ENSG00000254262,
ENSG00000279502, L3MBTL1, ZNF91, PRORP, HACE1, URAHP, EIF3D, FBXO27, ENSG00000234142, TPRKB, GNA13, ASL, GNPAT, DLEC1, MSL2, HRH1, AL139161.1, BRME1, TDRD15, CA5BP1, AGPAT4-IT1, CCR4, TDRD6-AS1, PCGF5, GTSE1-DT,
ENSG00000260148, DLL4, PMF1, OVOL2, MYL6, FAM111A, ZNF486, LMO4, IKZF4, LINC00968, ENSG00000203804, NBR1, LINC01431, ENSG00000214288, AC005828.3, MYOZ3, KLHL8, PRDM10, KCNK2, RPL21P25, LOC105375903, PSEN2, LOC124904695, HDAC10, HHATL,
ENSG00000259953, ABO, TGFB1, ODAD1, ANKRD27, TMTC1, LYRM7, CES3, JAM3, AL596087.3, C8orf33, ANXA7, SELL, ENSG00000248050, SEC11A, ZNF496, RNF166, FARSB, ENSG00000215146, AC026471.4, CFAP299, ENSG00000273047, RHBDL3, KDM1A, GAS7,
CBX5, AC005632.3, DPF1, GDF15, PRR7, ARHGAP27, MAN2C1, PTGFRN, EIF2S3, COL4A4, DENND6B, ST3GAL6, CASS4, RBPMS-AS1, HTR1A, GRIFIN, RABL3, ENSG00000228816, RNU6-1262P, AC016700.3, ATMIN, FRAT2, HYI, ZNF571, MICOS10,
TOLLIP-DT, RACK1, ENSG00000204528, PNKP, CKLF, ENSG00000279865, RN7SKP190, ZBTB25, SPRYD3, AL353732.1, EIF4A3, ZCCHC18, CLDN23, TBCCD1, TMTC3, HSD3B1, CDS2, SLC12A6, ENSG00000274259, ANTKMT, TNK1, CAMK2N2, LYPD6B, RNF34, TP53I13,
WDR18, PRR16, CIDECP1, HSPA2, MTCO1P12, SSBP3, AC025766.1, SOCS7, CCDC152, SPIN3, PARP12, LST1, FOLH1, ENSG00000281938, ENSG00000245662, GNAI3, LOC102724877, MAFK, TMEM9B, ARHGEF6, LNX2, LCA5L, NOC3L, ENSG00000224988, SHANK1,
BRD7, IFT81, AMOTL1, CYB5D1, ENSG00000205361, MIR124-2, ENSG00000258691, CDIP1, MRPL13, F8, MORN1, SLC1A4, PELI3, TAOK2, MIR3649, AC010997.5, AP001412.1, RANGAP1, OSER1-DT, SPATA33, AC008764.6, ANAPC5, ENSG00000249740, MAP6D1, AP1G2,
ZNF212, MAD2L1BP, LUC7L, MIR7155, AL691420.1, CST13P, ENSG00000249406, ABL1, ATAD3B, ENSG00000279035, DUX4L8, ENSG00000278077, LOC102724023, LPO, ENSG00000237166, ALDH1B1, AC090587.2, ESCO2, AC022113.1, ZSCAN32, RAC2, MT-TT, ANKRD62, RN7SKP223, AC113398.2,
JMY, ENSG00000203414, LRMDA, ENSG00000260488, ZNF195, ENSG00000115239, LOC124903629, NBPF3, SACK1B, CARD8, ENSG00000255968, ATG13, AOX1, ENSG00000253395, PARVG, ENSG00000159216, WDR11-DT, GHR, VSTM1, THAP5, SFMBT2, SSTR5, ENSG00000248511, ENSG00000229421, RREB1,
ENSG00000268997, LINC01293, ASB6, FNTB, IGF1, SLC19A2, ZNF460-AS1, PPT2-EGFL8, AC006483.2, ENSG00000225905, GARIN2, ATOSA, ENSG00000141858, SETDB1, PPP2R5E, TRAF6, IL1RN, AL160291.1, NRXN1, NDC80, PNPLA2, TGFBR1, SLC28A1, ENSG00000249378, A2M,
ENSG00000279446, ENSG00000240790, PIWIL2, ANAPC16, BEST1, DRAP1, CYB561, SIAH2, NMNAT2, ENPP3, AC105429.1, PDE9A, UBE4A, PRRT3, UNC119, PRCC, CENPE, ZNF557, PLCL1, ETAA1, CACYBP, MAP7D3, LINC02210, ITGAL, MACO1,
ISYNA1, ENSG00000283245, IGFLR1, BOD1L1, FAM21EP, LGALS7B, RFC2, TACR1-AS1, LINC02532, POLR2K, KIFC1, RNU5E-1, ENSG00000111671, EFHD1, SETX, ENSG00000272741, PSMC3IP, TRIM47, TGFA, COMMD3-BMI1, FHL2, ADGRE5, CYP17A1, ENSG00000254042, ICAM4,
ARK2N, AIDA, GRAMD1A, ENSG00000238150, AC019197.1, RIOK2, CD300LG, CANX, AC009093.2, AC079447.1, PDE11A, ROR1, ENSG00000238164, LCOR, RPS21-DT, HAL, MRPS5, MFAP5, RUSC1-AS1, ENSG00000225126, RANBP1, CCDC40, ZDHHC23, PAQR4, STAG3,
ARID1B, UPRT, SLC39A3, PCBP1, RETREG3, GLOD5, SGPL1, HCAR1, AL160408.3, AC103796.1, ENSG00000249786, NSMF, LOC105369167, POLD1, ENSG00000260565, ENSG00000266501, SNX22, SLC35E4, IGHVII-62-1, MCFD2, RN7SKP145, ENSG00000215440, LECT2, BRF1, TRIM51JP,
SERPINE1, RNPC3-DT, AC027804.1, HMGN5, ZC3HAV1, IGHV3-37, MIR378D2HG, ZHX1-C8orf76, BBOX1, PAFAH1B3, TDRD3, PPRC1, AMBP, PAQR9-AS1, R3HCC1L, FAM124A, MIR4734, PPP5D1P, COX8A, FAM174C, DUSP8, MARCHF8, H3P32, PENK-AS1, CD52,
NUP85, SLC39A5, PPAT, USP45, NSG1, TUBA4B, GHRHR, DUSP16, Z97198.1, DAPK2, VAMP1, FANCM, ENSG00000279009, GPR180, ENSG00000267321, ZNF749, FASTKD5, ZNRF2, ENSG00000271853, RPTOR, ENSG00000233246, GNG4, SPI1, HNRNPD, CAPRIN2,
HNRNPH1, BEX4, ZNF333, DPH7, ATP6V0E1P1, ERV3-1, AL133410.1, ZNF446, ZNF98, DRC7, AC026191.1, KNTC1, ENSG00000224093, PGAP1, RN7SL356P, ESAM-AS1, ENSG00000231466, KANTR, ENSG00000249249, BORCS7, TNFSF12-TNFSF13, RPL19P14, SP5, ARHGAP11A, ZNHIT1,
KMT5B, ENSG00000226445, AHNAK, AL157762.1, MIR4252, RASGEF1C, ENSG00000258186, CRTAM, TGFB1I1, UCHL5, MBTD1, CDIPTOSP, DRAM2, WWP1, ATP6AP1-DT, SACS, TRIM21, ASS1, GTF2IRD2, MAPK6, WTIP, RNPEP, MAN2B2, HAAO, PHLDB1,
TADA1, AC008750.5, AP003419.3, SGK3, AC005013.1, GSR, F11-AS1, ZBTB20, SCAND3-AS1, DCPH1, ANKIB1, RGL3, ENSG00000274922, AC010336.2, C5AR2, MIR4317, LMX1B-DT, AC097724.1, ENSG00000158747, MRPL1, AL137798.1, LOC107985688, MYBL1, ENSG00000249661, ENSG00000270604,
GARS1, TSPAN6, ADGRV1, PPP1R42, TARS1, NPRL3, MEIS1-AS2, AL445685.1, ZBED6, TCN2, RPS10P9, DNAJB9, NHLRC4, ENSG00000234352, YPEL1, VPS18, SCYL1, EXD1, MT-TF, NLRP14, SCNN1B, PLEKHG6, SNORA84, AASDHPPT, RBM20,
CSPG4, PPA2, MAGEC1, ENSG00000276784, ZMYM4, DSEL-AS1, SIRPB3P, CCNL2, MYLIP, AC011840.3, TOB2, RP9P, LOC105372066, IARS2, RPS19BP1, POLR2C, TNFAIP2, ALDH1L2, ENSG00000267653, THAP6, CAPG, AC132872.2, MOGAT1, TBP, AC013565.3,
ZSWIM8, ZNF184, AC247036.1, MIR100HG, IGHMBP2, AKAP8, LCN8, ZNF112, IGKV6D-41, BTNL8, EBLN3P, UBTD1, RPL32, TM9SF1, AP000894.4, AP001178.1, MBL2, CEP70, BDNF-AS, IFT80, C1QL1, DIRC3, GRB2, AC243960.1, APOBEC1,
CYFIP1, CRYBG1, LOC107985101, B3GALNT2, GMNC, RNVU1-15, ATIC, MT-TW, PDE5A, MROH6, IMMP1L, EVPL, NCAPG, FOXA2, PCSK7, SORBS1, CPLANE2, NSG2, LINC03140, PJA2, EPHA10, MT-TV, AC138207.4, GLIS3, ZNF629

Factor: GABPA (GA binding protein transcription factor subunit alpha)
